Organism: Homo sapiens
Source: miEAA, GO Annotations indirect mature

microRNAs (62):
hsa-miR-6783-5p, hsa-miR-298, hsa-miR-455-3p, hsa-miR-6842-5p, hsa-miR-4428, hsa-miR-3613-3p, hsa-miR-6499-3p, hsa-miR-4725-3p, hsa-miR-6129, hsa-miR-186-3p, hsa-miR-493-5p, hsa-miR-6130, hsa-miR-4472, hsa-miR-4306, hsa-miR-6835-5p, hsa-miR-4644, hsa-miR-193b-3p, hsa-miR-4669, hsa-miR-4510, hsa-miR-192-5p, hsa-miR-6785-5p, hsa-miR-6780b-5p, hsa-miR-4497, hsa-miR-6873-5p, hsa-miR-4795-5p,
hsa-miR-6803-5p, hsa-miR-4447, hsa-miR-185-5p, hsa-miR-6127, hsa-miR-6752-5p, hsa-miR-6797-5p, hsa-miR-4533, hsa-miR-4747-5p, hsa-miR-6758-5p, hsa-miR-1252-5p, hsa-miR-922, hsa-miR-4739, hsa-miR-6751-5p, hsa-miR-4733-5p, hsa-miR-4696, hsa-miR-1225-3p, hsa-miR-4271, hsa-miR-5196-5p, hsa-miR-376c-3p, hsa-let-7b-5p, hsa-miR-4728-5p, hsa-miR-6516-5p, hsa-miR-93-3p, hsa-miR-7110-5p, hsa-miR-215-5p,
hsa-miR-1-3p, hsa-miR-6133, hsa-miR-6883-5p, hsa-miR-1321, hsa-miR-1296-3p, hsa-miR-6856-5p, hsa-miR-26b-5p, hsa-miR-1233-3p, hsa-miR-4756-5p, hsa-miR-1249-5p, hsa-miR-149-3p, hsa-miR-744-5p

microRNA set: cytoplasmic cyclin-dependent protein kinase holoenzyme complex (GO:0000308)
